Organism: Rattus norvegicus
Source: Rat Genome Database disease ontology annotations
Evidence codes: ISO sequence orthology

Genes annotated directly (1):
- Abcc6 (ATP binding cassette subfamily C member 6): ISO from ClinVar PMID:10811882

Further genes annotated to more specific terms (2):
Col4a1, Kat6b

Disease: Retinal Hemorrhage
Bleeding from the vessels of the retina.
Identifier: DOID:9000062
Synonyms: Retinal Hemorrhages
Parent terms: is a retinal disease; is a Eye Hemorrhage
Child terms with annotated genes: brain small vessel disease 1 (2); retinal arterial tortuosity (2)
